# TG(22:4(7Z,10Z,13Z,16Z)/18:4(6Z,9Z,12Z,15Z)/22:5(7Z,10Z,13Z,16Z,19Z))

Organism: Homo sapiens
Source: Harmonizome dataset HMDB Metabolites of Enzymes
Set type: metabolite
Association: protein-metabolite associations by manual literature curation
Measurement: association by literature curation

Genes (34):
LIPE MOGAT3 MOGAT2 SLC27A1 CPT1A CPT2 DGAT2 LIPA CES1 LIPF APOE P4HB CETP MTTP PNPLA3 PNPLA4 LPL APOC3 APOA4 APOA5 CPT1B PNLIPRP1 CEL PNLIPRP2 APOB
PLB1 PNLIP MOGAT1 CD36 MGLL LIPC LIPG DGAT1 APOA1

Link: http://www.hmdb.ca/metabolites/HMDB54862
